Kinase: CAMK2B (calcium/calmodulin dependent protein kinase II beta)
Organism: Homo sapiens
Source: KEA3, HIPPIE library
Content: binding partners from HIPPIE

Interacting proteins (71):
- ACOT7 (acyl-CoA thioesterase 7)
- ACTN4 (actinin alpha 4)
- AP5B1 (adaptor related protein complex 5 subunit beta 1)
- ARMC1 (armadillo repeat containing 1)
- ASAH1 (N-acylsphingosine amidohydrolase 1)
- ATXN1 (ataxin 1)
- C6orf141 (chromosome 6 open reading frame 141)
- CAMK2A (calcium/calmodulin dependent protein kinase II alpha)
- CAMK2B (calcium/calmodulin dependent protein kinase II beta)
- CAMK2D (calcium/calmodulin dependent protein kinase II delta)
- CAMK2N2 (calcium/calmodulin dependent protein kinase II inhibitor 2)
- COL4A3 (collagen type IV alpha 3 chain)
- DGUOK (deoxyguanosine kinase)
- DLG1 (discs large MAGUK scaffold protein 1)
- DNAAF2 (dynein axonemal assembly factor 2)
- ETS1 (ETS proto-oncogene 1, transcription factor)
- FAM171A2 (family with sequence similarity 171 member A2)
- GAPDH (glyceraldehyde-3-phosphate dehydrogenase)
- GRIN2A (glutamate ionotropic receptor NMDA type subunit 2A)
- GRIN2B (glutamate ionotropic receptor NMDA type subunit 2B)
- HAX1 (HCLS1 associated protein X-1)
- HNRNPL (heterogeneous nuclear ribonucleoprotein L)
- HSP90AA1 (heat shock protein 90 alpha family class A member 1)
- HSP90AB1 (heat shock protein 90 alpha family class B member 1)
- ITPKA (inositol-trisphosphate 3-kinase A)
- JAK1 (Janus kinase 1)
- JAK2 (Janus kinase 2)
- KRAS (KRas proto-oncogene, GTPase)
- KRTAP10-11 (keratin associated protein 10-11)
- KRTAP19-5 (keratin associated protein 19-5)
- KRTAP19-7 (keratin associated protein 19-7)
- LIPH (lipase H)
- MAD2L2 (mitotic arrest deficient 2 like 2)
- MAP2K6 (mitogen-activated protein kinase kinase 6)
- MAP3K5 (mitogen-activated protein kinase kinase kinase 5)
- MAPK3 (mitogen-activated protein kinase 3)
- MDM2 (MDM2 proto-oncogene)
- MED18 (mediator complex subunit 18)
- MGAT5B (alpha-1,6-mannosylglycoprotein 6-beta-N-acetylglucosaminyltransferase B)
- MORF4L1 (mortality factor 4 like 1)
- MRPL11 (mitochondrial ribosomal protein L11)
- MVP (major vault protein)
- NDUFA8 (NADH:ubiquinone oxidoreductase subunit A8)
- NINL (ninein like)
- NUFIP1 (nuclear FMR1 interacting protein 1)
- PHKB (phosphorylase kinase regulatory subunit beta)
- PICALM (phosphatidylinositol binding clathrin assembly protein)
- PIN1 (peptidylprolyl cis/trans isomerase, NIMA-interacting 1)
- PKM (pyruvate kinase M1/2)
- PLCB1 (phospholipase C beta 1)
- PLCB3 (phospholipase C beta 3)
- PLCB4 (phospholipase C beta 4)
- PLCG1 (phospholipase C gamma 1)
- PLCG2 (phospholipase C gamma 2)
- POP5 (POP5 ribonuclease P/MRP subunit)
- RAP2B (RAP2B, member of RAS oncogene family)
- RBM42 (RNA binding motif protein 42)
- RBPMS (RNA binding protein, mRNA processing factor)
- RPL11 (ribosomal protein L11)
- RXRG (retinoid X receptor gamma)
- RYR1 (ryanodine receptor 1)
- SEMA4G (semaphorin 4G)
- SMYD3 (SET and MYND domain containing 3)
- SPRYD7 (SPRY domain containing 7)
- STAT1 (signal transducer and activator of transcription 1)
- THRB (thyroid hormone receptor beta)
- TKT (transketolase)
- TTC5 (tetratricopeptide repeat domain 5)
- YWHAB (tyrosine 3-monooxygenase/tryptophan 5-monooxygenase activation protein beta)
- ZBTB32 (zinc finger and BTB domain containing 32)
- ZNF843 (zinc finger protein 843)
